2,4-dienoyl-CoA reductase (NADPH) activity
Gallus gallus, Gene Ontology annotations

Catalysis of the reactions: a 4,5-saturated-(2E)-enoyl-CoA + NADP+ = a (2E,4E)-dienoyl-CoA + H+ + NADPH, and a (2E,4Z)-dienoyl-CoA + H+ + NADPH = a 4,5-saturated-(2E)-enoyl-CoA + NADP+.

Identifier: GO:0008670
Parent terms: is a oxidoreductase activity, acting on the CH-CH group of donors, NAD or NADP as acceptor
Aspect: molecular function
Evidence codes: IBA biological aspect of ancestor; IEA electronic annotation

Genes annotated directly (2):
- DECR1 (2,4-dienoyl-CoA reductase 1, mitochondrial): enables, IBA; IEA
- DECR2 (2,4-dienoyl-CoA reductase 2, peroxisomal): enables, IEA; IBA
